# GOCC_LEWY_BODY

Organism: Homo sapiens
Source: MSigDB 2026.2.Hs, GO cellular component

Lewy body

Members (12):
SNCA ARIH1 LRRK2 FBXO7 PINK1 GPX1 WSB1 SQSTM1 HERPUD1 ATF4 NUB1 PRKN

Exact source: GO:0097413
